PD129459
Homo sapiens, Probes & Drugs

Targets (31):
- AURKB (aurora kinase B): biochemical pActivity 5.3
- CDK1 (cyclin dependent kinase 1): biochemical pActivity 5.1
- CLK2 (CDC like kinase 2): biochemical pActivity 6.6
- CLK4 (CDC like kinase 4): biochemical pActivity 7.8
- CSNK1A1 (casein kinase 1 alpha 1): biochemical pActivity 6.0
- CSNK1D (casein kinase 1 delta): biochemical pActivity 6.4
- CSNK1G1 (casein kinase 1 gamma 1): biochemical pActivity 6.1
- CSNK1G2 (casein kinase 1 gamma 2): biochemical pActivity 6.6
- CSNK1G3 (casein kinase 1 gamma 3): biochemical pActivity 5.4
- DYRK1A (dual specificity tyrosine phosphorylation regulated kinase 1A): biochemical pActivity 5.8
- DYRK3 (dual specificity tyrosine phosphorylation regulated kinase 3): biochemical pActivity 5.6
- GSK3B (glycogen synthase kinase 3 beta): biochemical pActivity 5.7
- IRAK1 (interleukin 1 receptor associated kinase 1): biochemical pActivity 7.7
- IRAK4 (interleukin 1 receptor associated kinase 4): biochemical pActivity 6.96
- ITK (IL2 inducible T cell kinase): biochemical pActivity 6.4
- MAP4K2 (mitogen-activated protein kinase kinase kinase kinase 2): biochemical pActivity 5.3
- MAP4K4 (mitogen-activated protein kinase kinase kinase kinase 4): biochemical pActivity 6.7
- MAP4K5 (mitogen-activated protein kinase kinase kinase kinase 5): biochemical pActivity 5.9
- MARK2 (microtubule affinity regulating kinase 2): biochemical pActivity 5.6
- MARK3 (microtubule affinity regulating kinase 3): biochemical pActivity 5.5
- MINK1 (misshapen like kinase 1): biochemical pActivity 5.6
- NEK4 (NIMA related kinase 4): biochemical pActivity 5.5
- NTRK3 (neurotrophic receptor tyrosine kinase 3): biochemical pActivity 6.7
- PBK (PDZ binding kinase): biochemical pActivity 5.2
- PHKG2 (phosphorylase kinase catalytic subunit gamma 2): biochemical pActivity 6.6
- PLK3 (polo like kinase 3): biochemical pActivity 5.2
- PRKD3 (protein kinase D3): biochemical pActivity 5.1
- ROCK2 (Rho associated coiled-coil containing protein kinase 2): biochemical pActivity 6.5
- RPS6KA5 (ribosomal protein S6 kinase A5): biochemical pActivity 5.8
- SRPK1 (SRSF protein kinase 1): biochemical pActivity 5.8
- TAOK1 (TAO kinase 1): biochemical pActivity 5.1
